TGIF2 (TGFB induced factor homeobox 2)
Homo sapiens, ChEA3 tissue library, other lower GI

Content: genes co-expressed with the factor in samples of this tissue

Co-expressed genes (300):
FBXO17, BLMH, VSTM4, PHF19, PJA1, BOD1, NONO, NYNRIN, HIC2, GNPDA1, OAF, CBX2, HIVEP3, VANGL2, MAGEH1, FMOD, TRO, SYDE1, EIF3L, ASIC2, SCPEP1, CCDC8, OLFML1, EFNB3, GLI1,
SOBP, COL14A1, TTYH2, CIB2, PRDM11, CTSC, CPQ, EIF3F, ARHGEF40, DCAF7, MRPS27, PNCK, SYT1, SMO, HOXA5, GPC6, CRMP1, NDN, B4GALNT4, PIP4K2B, MAGEL2, TTC28, ZC4H2, TLE4, RUNX1T1,
PRPS1, DPP6, MACROH2A2, VSTM2B, MAGED2, ROR1, PCDHGC3, ARSI, TUBB2B, SEPTIN6, ENC1, PLAGL2, DACH1, KANK4, KCNF1, COL27A1, FAM163A, RBFOX2, RGN, DCHS1, NEO1, MYO7A, CBX6, GNAO1, RGMA,
MEX3A, MYH10, KIF26A, ZNF423, NREP, ALDH1B1, CLNS1A, FLRT3, RHOJ, PTCH1, ADGRL1, SUGCT, FNDC1, OLFM1, PFN2, ANXA6, KLHL13, PDZRN3, TMEM119, PNMA3, ASH2L, ARK2C, KLHL23, CDK4, RPL5,
NNAT, F7, WIF1, MCM2, PRDM1, OLFML2B, C1QTNF2, BCORL1, JPH4, KLHDC8B, PI4K2A, CYGB, GM2A, ROR2, IGF2BP1, PMEPA1, ZFTA, UBE2R2, H2AZ2, PABPC1, ALDH5A1, EGF, NKX1-2, FAM110B, RASL12,
OSBP2, BCL9, PDZD4, NELL1, IGDCC4, FKBP9, RACK1, SCG5, FAM228A, CHST13, CAMKV, OR2AT4, SALL2, ADAMTS7, MAP6, DNM1, CCDC136, UGT3A1, PRKACA, MARVELD1, GPR161, TMSB15A, ZNF827, JAM3, SLC7A10,
IGF2BP3, ZNF362, CDKN2C, CDKN1C, MCM3, COL1A1, PTPRN2, DCLRE1B, CACNA1E, DACT1, MCM4, MDGA1, GSTA4, TRIM32, DSCAM, FZD4, PHF13, HHIPL1, IQSEC1, RAB29, MAGED4B, PIEZO2, PARP1, FXYD6, IMPDH2,
SUSD1, CLDN6, CRKL, EFS, CACNA2D2, OGG1, CNTFR, SNRNP40, RPS3A, HHIP, TCF21, HIC1, KHDRBS1, KCTD15, DNMT3A, GLG1, FNDC5, SNRNP200, SNX12, COL16A1, NCAPD2P1, PSRC1, NLGN3, ARAP3, CASK,
CELF3, SKP2, AHDC1, ROBO2, TYRO3, PAH, SF3B3, NCAM1, DLL1, THRA, EBF4, CCNJL, RUSC2, ANKRD50, STMN3, RRAGD, MELTF, ADGRB2, CCND2, TCEAL7, OLFM3, NCOA1, M6PR, SPANXN3, GLI3,
TBC1D1, MFAP2, CEBPA, HNRNPA1, GNS, HSPA12B, ZNF346, P2RX1, RPS3P7, TUBB, NLRP14, F10, LRRC4B, OLFML3, HSD17B14, CKAP5, FMNL3, DAGLA, FGFR3, ZEB2, EGFL6, HADH, DCTD, HEPH, ANKRD13B,
GLIPR2, CMTM3, THRB, FBXO2, KPNB1, RBM22, GINS2, CPVL, RNF224, PARP1P1, IGFBP5, ELFN1, TMEM131L, TFEC, MKI67, TP53BP2, DIP2C, LTBP4, TCTN3, MEIS3, UNG, RAN, DDB1, NES, ADGRA2,
AGO1, CILK1, MAMDC4, IGSF1, ADAMTS12, KCTD17, MAF, POFUT1, LRP3, PTDSS1, NRXN1, GYG2, XPO5, MAPRE2, NCAPD2, FCHSD2, LMO4, C19orf84, EFEMP2, ST6GALNAC3, TSPYL3, KEL, FRZB, DRP2, CYP2W1
